FCN1
Homo sapiens, Enrichr library BioPlex 2017

Set type: proteins that physically interact with the named protein or belong to its complex
Resource: http://bioplex.hms.harvard.edu/

Genes (11):
- FCN2 (ficolin 2)
- SEZ6L2 (seizure related 6 homolog like 2)
- PTPRG (protein tyrosine phosphatase receptor type G)
- POTEF (POTE ankyrin domain family member F)
- KIAA0319L (KIAA0319 like)
- KIAA1549 (KIAA1549)
- TRABD (TraB domain containing)
- PODXL (podocalyxin like)
- PTPRA (protein tyrosine phosphatase receptor type A)
- DNAJC13 (DnaJ heat shock protein family (Hsp40) member C13)
- SUSD5 (sushi domain containing 5)
